D-2-hydroxyglutaric aciduria
Saccharomyces cerevisiae S288C, Alliance of Genome Resources disease annotations

An 2-hydroxyglutaric aciduria that involves developmental delay, seizures, weak muscle tone (hypotonia), and abnormalities in the largest part of the brain (the cerebrum), which controls many important functions such as muscle movement, speech, vision, thinking, emotion, and memory.

Identifier: DOID:0050575
Synonyms: D-2-alpha hydroxyglutaric aciduria; D2HGA
Parent terms: is a 2-hydroxyglutaric aciduria
Child terms with annotated genes: D-2-hydroxyglutaric aciduria 1 (2); D-2-hydroxyglutaric aciduria 2 (2)
Evidence codes: IEA electronic annotation

Associated genes (3):
- IDP1 (isocitrate dehydrogenase (NADP(+)) IDP1): implicated via orthology, IEA based on Idh (Dme)
- IDP2 (isocitrate dehydrogenase (NADP(+)) IDP2): implicated via orthology, IEA based on IDH2 (Hsa), Idh (Dme)
- IDP3 (isocitrate dehydrogenase (NADP(+)) IDP3): implicated via orthology, IEA based on IDH2 (Hsa), Idh (Dme)

Further genes annotated to more specific terms (2):
- DLD3 (D-lactate dehydrogenase)
- DLD2 (D-lactate dehydrogenase)
